CREB3L1 (cAMP responsive element binding protein 3 like 1)
Homo sapiens, ChEA3 tissue library, prostate

Content: genes co-expressed with the factor in samples of this tissue

Co-expressed genes (300):
ITGAX, SOCS2, ANO7, TACC2, AKNA, SHANK2, CIITA, ZFP36, TCF7L2, CUX2, CRY2, TEP1, KMT2D, PTPRN2, SYT7, CRACR2A, PNPLA7, C2CD3, CRTC3, HECTD4, CACNA1C, LRP1, ACCS, DNHD1, SLC27A1,
SRRM2, TNS1, FARP1, SLC22A23, CRISPLD2, PPP1R13B, PPP1R12B, PIGL, PHF21B, MIDEAS, TRPM4, SDK2, CREBBP, KIF13B, AC005077.14, GLB1L3, FBXL8, FRMD4A, SMG1P1, SIDT1, TMEM63A, KATNIP, TNS2, HIVEP3, CYBC1,
NFATC2, LA16C-431H6.6, NEIL1, BBS5, VPS13D, KDM4B, DIP2C-AS1, TSSC2, MYO15B, CLEC16A, KCND3, CSPG4P12, SIPA1L3, SORBS1, PLEKHO2, RP11-5A19.5, PARVA, PTP4A3, RREB1, POU6F1, PER2, CFLAR, SEC31B, DACH1, NPIPB4,
PACS1, SYT17, UBAP1L, C15orf40, MLXIP, RBM47, CGNL1, METTL21A, PLEKHG2, MCF2L, PLEKHM1P1, MYO1F, SMG1P3, ZNF875, HSF4, ARID5B, NPIPB5, STAT6, CLMN, PHLDB1, ITPKB, PCSK7, ECHDC2, LENG8, NR4A1,
MACF1, RP11-192H23.4, HELB, STAT3, CAMKK2, BOC, MGRN1, SNED1, DACT1, SNRNP70, AL136097.1, HIC1, ARHGAP8, RERE, NFASC, GREB1, AF111168.1, CHRD, HDAC4, CA5B, SLC22A20P, TPSB2, TRAPPC12, AC004813.1, AKAP13,
PSMG4, ZNF423, BCAM, SAMD4B, TCF7, GTF2IRD2, SVIL, NHSL2, THSD4, MLLT6, SORBS2, FOS, ARHGEF7, EEF2K, ENTREP1, ASPG, GALNT17, CNKSR3, INSR, GALNT16, IRAG1, ATXN1, CSRP1, TRIM56, SLC2A10,
ENOSF1, MAML2, SLC45A3, SETBP1, ADRB1, PHYKPL, MBD6, DIP2A, SIM2, TTLL3, ARHGEF17, ARID1B, IL10RA, MZF1, SYNE1, NOTCH2, NLRC5, FES, OR51E2, VMAC, VPS53, PIEZO2, MMP19, NSUN7, SEC16A,
MNT, SLC22A5, ACACB, ZNF814, ACAP1, PHLDB3, SPDYE16, NDEL1, FOXO1, SIK2, ANKS3, TEAD3, ZCCHC24, LARGE1, VMP1, PER1, AC009060.1, SMG6, TMEM106A, EGR2, CSAD, ACOT11, AHNAK, EP400, IGFBP5,
NLRC3, BCAS3, GTPBP1, CHD2, RASEF, POLR2J3, SATB1, POLR3E, EZH1, PARD3B, TNRC6C, BICRA, ACSS1, SIDT2, CHST12, PTGIS, VSTM4, ZZEF1, MAU2, IRS2, GTF2IRD2B, NUTM2D, PRKCH, NT5DC3, ITIH5,
EVL, MAN2C1, SCAND2P, XBP1, RIN3, P2RX4, TAGLN, AC017081.1, AC017081.3, DENND2B, AAK1, FOSL2, TPCN2, ATXN2, PTPN18, STARD9, ZNF532, MPPED2, SMG1, NFIA, ZBTB4, SZT2, RILPL2, CARINH, RP11-188C12.2,
C2, KIAA1217, SETD1B, DTX2P1, ARID1A, SLC2A3, ZBTB16, CDKL5, MEF2D, AL590235.1, SLC25A42, RUFY3, SUSD6, FMN1, OR51C1, LRCH3, TRANK1, MYO9A, RP11-10O17.1, MAN1C1, CCDC40, NCOR2, MDM4, IGSF6, MECP2,
PLA2R1, LPP, DMWD, MAPK10, NPIPB3, UBR4, PBX1, TMEM198B, WHRN, WNK4, SGSM2, TNRC6B, SGSH, PDZRN3, SMG1P7, BCL2L2, TBC1D8, WDFY4, SYTL4, SLCO2B1, SLC23A2, NPIPA1, EGR1, AFF1, BTG2
